Mycobacterium tuberculosis H37Rv: curated Gene Ontology annotations (part 2 of 12)
Source: UniProt-GOA
Evidence codes: EXP inferred from experiment; HDA high-throughput direct assay; HEP high-throughput expression pattern; IC inferred by curator; IDA direct assay; IEP expression pattern; IGC genomic context; IGI genetic interaction; IMP mutant phenotype; IPI physical interaction; ISS sequence or structural similarity; NAS non-traceable author statement; TAS traceable author statement

L-phosphoserine phosphatase activity (molecular function, GO:0036424)
- serB2 (Phosphoserine phosphatase SerB2): enables, IDA PMID:25037224; enables, IDA PMID:25521849

L-serine O-acetyltransferase activity (molecular function, GO:0009001)
- cysE (Serine acetyltransferase): enables, TAS

L-valine:pyruvate transaminase activity (molecular function, GO:0009042)
- aspB (Valine--pyruvate aminotransferase): enables, EXP PMID:32327655

N,N-dimethylaniline monooxygenase activity (molecular function, GO:0004499)
- ethA: enables, IDA PMID:11823459; enables, IDA PMID:14610090

N-acetylmuramoyl-L-alanine amidase activity (molecular function, GO:0008745)
- Rv3717 (N-acetylmuramoyl-L-alanine amidase Rv3717): enables, EXP PMID:24019530; enables, EXP PMID:24311595
- cwlM (N-acetylmuramoyl-L-alanine amidase CwlM): enables, EXP PMID:15680239
- ripA (Peptidoglycan endopeptidase RipA): enables, IDA PMID:17919286

N-acetyltransferase activity (molecular function, GO:0008080)
- eis (N-acetyltransferase Eis): enables, TAS

N-acylsphingosine amidohydrolase activity (molecular function, GO:0017040)
- Rv0669c (Neutral ceramidase): enables, IDA PMID:10593963; enables, IDA PMID:20139604

NAD binding (molecular function, GO:0051287)
- Rv0688 (Ferredoxin reductase): enables, IDA PMID:15863094
- ppnK: enables, IDA PMID:15182203
- gap (Glyceraldehyde-3-phosphate dehydrogenase): enables, IDA PMID:24161676
- aroC: enables, IDA PMID:18445278

NAD(P)H dehydrogenase (quinone) activity (molecular function, GO:0003955)
- ndhA (Type II NADH:quinone oxidoreductase NdhA): enables, IDA PMID:15767566
- ndh (Type II NADH:quinone oxidoreductase Ndh): enables, IDA PMID:15767566
- lpdA (NAD(P)H dehydrogenase (quinone)): enables, IDA PMID:17097323

NAD+ binding (molecular function, GO:0070403)
- inhA (Enoyl-[acyl-carrier-protein] reductase [NADH]): enables, IDA PMID:10336454
- hom (Homoserine dehydrogenase): enables, ISS
- ahcY (Adenosylhomocysteinase): enables, IDA PMID:18815415
- tyrA (Prephenate dehydrogenase): enables, IDA PMID:16889979
- Rv1106c: enables, IDA PMID:17630785

NAD+ kinase activity (molecular function, GO:0003951)
- ppnK: enables, IDA PMID:11006082; enables, IDA PMID:15182203

NAD+ nucleosidase activity, cyclic ADP-ribose generating (molecular function, GO:0061809)
- cpnT (Outer membrane channel protein CpnT): enables, TAS

NAD+ synthase (glutamine-hydrolyzing) activity (molecular function, GO:0003952)
- nadE (Glutamine-dependent NAD(+) synthetase): enables, IDA PMID:9620974; enables, IDA PMID:12182838; enables, EXP PMID:19270703

NAD-dependent protein lysine deacetylase activity (molecular function, GO:0034979)
- cobB (NAD-dependent protein deacylase): enables, IDA PMID:19747094; enables, EXP PMID:29345920

NADH binding (molecular function, GO:0070404)
- katG (Catalase-peroxidase): enables, IDA PMID:9006925
- rmlB (dTDP-glucose 4,6-dehydratase): enables, ISS
- dapB: enables, IDA PMID:12962488; enables, IDA PMID:16511139
- lpdC (Dihydrolipoyl dehydrogenase): enables, IDA PMID:11560483

NADH dehydrogenase (menaquinone) (non-electrogenic) activity (molecular function, GO:0103036)
- ndhA: enables, EXP PMID:15767566
- ndh: enables, EXP PMID:15767566

NADH dehydrogenase (quinone) (non-electrogenic) activity (molecular function, GO:0050136)
- ndhA: enables, EXP PMID:15767566
- ndh: enables, EXP PMID:29522317; enables, EXP PMID:15767566

NADH dehydrogenase (ubiquinone) (non-electrogenic) activity (molecular function, GO:0120555)
- ndh: enables, EXP PMID:29522317

NADH-dependent peroxiredoxin activity (molecular function, GO:0102039)
- ahpC (Alkyl hydroperoxide reductase C): enables, IDA PMID:11171096

NADP+ binding (molecular function, GO:0070401)
- argC (N-acetyl-gamma-glutamyl-phosphate reductase): enables, IDA PMID:17316682
- folA (Dihydrofolate reductase): enables, IDA PMID:10623528
- fprA (NADPH-ferredoxin reductase FprA): enables, IDA PMID:12102623
- lpdA: enables, IDA PMID:15456792

NADPH binding (molecular function, GO:0070402)
- katG: enables, IDA PMID:9006925
- Rv1155: NOT enables, IDA PMID:25644473
- dapB: enables, IDA PMID:12962488
- Rv3230c (NADPH oxidoreductase): enables, IDA PMID:17087501
- ethA: enables, IDA PMID:14610090
- mabA: enables, IDA PMID:11932442
- thyX (Flavin-dependent thymidylate synthase): enables, IDA PMID:18493582
- cyp124 (Methyl-branched lipid omega-hydroxylase): enables, IDA PMID:19933331; enables, IDA PMID:20843794
- mtr (Mycothione reductase): enables, IDA PMID:10512639
- trxB (Thioredoxin reductase): enables, IDA PMID:10049495; enables, IDA PMID:16301794
- dxr: enables, IDA PMID:16321944

O-methyltransferase activity (molecular function, GO:0008171)
- Rv2954c (Methyltransferase type 12 domain-containing protein): enables, IDA PMID:23536839
- Rv2956 (Methyltransferase FkbM domain-containing protein): enables, IDA PMID:23536839
- mmaA3 (Methoxy mycolic acid synthase MmaA3): enables, IMP PMID:10852869
- Rv2952 (Phthiotriol/phenolphthiotriol dimycocerosates methyltransferase): enables, IDA PMID:19648652; enables, IMP PMID:15292265
- Rv2955c (Methyltransferase FkbM domain-containing protein): enables, IDA PMID:23536839

O-phosphoserine sulfhydrylase activity (molecular function, GO:0033847)
- cysM (O-phosphoserine sulfhydrylase): enables, IDA PMID:18799456
- cysK2 (S-sulfocysteine synthase): enables, IDA PMID:25022854

P-type calcium transporter activity (molecular function, GO:0005388)
- ctpE (Calcium-transporting ATPase CtpE): enables, ISS

P-type manganese transporter activity (molecular function, GO:0140613)
- ctpC (Manganese-exporting P-type ATPase): enables, EXP PMID:23482562

P-type monovalent copper transporter activity (molecular function, GO:0140581)
- ctpA (Copper-exporting P-type ATPase): enables, EXP PMID:25967101

RNA binding (molecular function, GO:0003723)
- nusA (Transcription termination/antitermination protein NusA): enables, IDA PMID:11743725; enables, IDA PMID:16193062

RNA endonuclease activity (molecular function, GO:0004521)
- mazF3 (Endoribonuclease MazF3): enables, IDA PMID:18485066
- mazF7 (Probable endoribonuclease MazF7): enables, IDA PMID:18485066
- higB1 (Probable endoribonuclease HigB1): enables, IDA PMID:23927792
- vapC5 (Ribonuclease VapC5): enables, IDA PMID:18952600
- vapC20 (23S rRNA-specific endonuclease VapC20): enables, IDA PMID:24225902
- mazF9 (Endoribonuclease MazF9): enables, IDA PMID:16611633

RNA ligase (GTP) activity (molecular function, GO:0170057)
- rtcB (RNA-splicing ligase RtcB): enables, ISS

RNA nuclease activity (molecular function, GO:0004540)
- Rv0910 (Toxin Rv0910): NOT enables, IDA PMID:20011113
- mazF6 (Endoribonuclease MazF6): enables, IDA PMID:18258191
- vapC2 (Ribonuclease VapC2): enables, IDA PMID:20011113
- vapC11 (Ribonuclease VapC11): enables, IDA PMID:20011113

RNA polymerase core enzyme binding (molecular function, GO:0043175)
- sigB (RNA polymerase sigma factor SigB): enables, IDA PMID:17993538
- sigF (RNA polymerase sigma factor SigF): enables, IDA PMID:17993538

RNA translocase activity (molecular function, GO:0039630)
- rho: enables, IDA PMID:25999346

RNA-DNA hybrid ribonuclease activity (molecular function, GO:0004523)
- Rv2228c: enables, IDA PMID:20363939

S-(hydroxymethyl)mycothiol dehydrogenase activity (molecular function, GO:0050607)
- mscR (Enoyl reductase (ER) domain-containing protein): enables, IDA PMID:12809551

S-adenosyl-L-methionine:8-amino-7-oxononanoate transaminase activity (molecular function, GO:0004015)
- bioA (Adenosylmethionine-8-amino-7-oxononanoate aminotransferase): enables, IDA PMID:16984394; enables, IDA PMID:19345718; enables, EXP PMID:20565114

S-adenosylmethionine-dependent methyltransferase activity (molecular function, GO:0008757)
- rraA (Putative 4-hydroxy-4-methyl-2-oxoglutarate aldolase): NOT enables, TAS PMID:12837779
- Rv2067c (S-adenosyl-L-methionine-dependent methyltransferase Rv2067c): enables, IDA PMID:38129415
- mmaA4 (Hydroxymycolate synthase MmaA4): enables, IDA PMID:16356931; enables, IDA PMID:19439410

S-methyl-5-thioadenosine phosphorylase activity (molecular function, GO:0017061)
- pgeF (Peptidoglycan editing factor PgeF): enables, ISS

UDP-N-acetylglucosamine diphosphorylase activity (molecular function, GO:0003977)
- glmU (Bifunctional protein GlmU): enables, IDA PMID:19121323; enables, IDA PMID:19237750

UDP-N-acetylmuramate-L-alanine ligase activity (molecular function, GO:0008763)
- murC (UDP-N-acetylmuramate--L-alanine ligase): enables, IDA PMID:11073931

UDP-N-acetylmuramoylalanyl-D-glutamate-2,6-diaminopimelate ligase activity (molecular function, GO:0008765)
- murE (UDP-N-acetylmuramoyl-L-alanyl-D-glutamate--2,6-diaminopimelate ligase): enables, IDA PMID:19945374

UDP-galactopyranose mutase activity (molecular function, GO:0008767)
- glf (UDP-galactopyranose mutase): enables, IDA PMID:9692181

UDP-galactosyltransferase activity (molecular function, GO:0035250)
- aftA (Galactan 5-O-arabinofuranosyltransferase): enables, IDA PMID:18248822
- glfT2 (Galactofuranosyltransferase GlfT2): enables, IDA PMID:10934214; enables, IDA PMID:11304545

UMP kinase activity (molecular function, GO:0033862)
- pyrH (Uridylate kinase): enables, IDA PMID:21035424

UTP:glucose-1-phosphate uridylyltransferase activity (molecular function, GO:0003983)
- galU (UTP--glucose-1-phosphate uridylyltransferase): enables, IDA PMID:18621545

Z-farnesyl diphosphate synthase activity (molecular function, GO:0033850)
- Rv1086 ((2Z,6E)-farnesyl diphosphate synthase): enables, IDA PMID:10816587; enables, IDA PMID:11152452; enables, IDA PMID:11004176
- uppS (Decaprenyl diphosphate synthase): enables, IDA PMID:15516568

[acyl-carrier-protein] S-malonyltransferase activity (molecular function, GO:0004314)
- fabD (Malonyl CoA-acyl carrier protein transacylase): enables, IDA PMID:11373295; enables, IDA PMID:17604051
- fabD2 (Possible malonyl CoA-acyl carrier protein transacylase FabD2 (MCT)): enables, IDA PMID:16112872

[acyl-carrier-protein] phosphodiesterase activity (molecular function, GO:0008770)
- pptH ([Acyl-carrier-protein] phosphodiesterase PptH): enables, EXP PMID:30705156

[glutamate-ammonia-ligase] adenylyltransferase activity (molecular function, GO:0008882)
- glnE (Bifunctional glutamine synthetase adenylyltransferase/adenylyl-removing enzyme): enables, IMP PMID:18469098

[protein-PII] uridylyltransferase activity (molecular function, GO:0008773)
- glnD (Bifunctional uridylyltransferase/uridylyl-removing enzyme): enables, IMP PMID:17303474

acetaldehyde dehydrogenase (acetylating, NAD+) activity (molecular function, GO:0008774)
- hsaG (Propanal dehydrogenase (CoA-propanoylating)): enables, EXP PMID:23614353

acetoacetyl-CoA reductase activity (molecular function, GO:0018454)
- mabA: enables, IDA PMID:11932442; enables, EXP PMID:9802011; enables, EXP PMID:17059223

acetolactate synthase activity (molecular function, GO:0003984)
- ilvG (Acetolactate synthase large subunit IlvG): enables, IDA PMID:20884690
- ilvB1 (Acetolactate synthase large subunit IlvB1): enables, IDA PMID:16111681

acetyl-CoA C-acyltransferase activity (molecular function, GO:0003988)
- fadA5 (Steroid 3-ketoacyl-CoA thiolase): enables, EXP PMID:25482540; enables, EXP PMID:19822655

acetyl-CoA carboxylase activity (molecular function, GO:0003989)
- accE5 (Biotin-dependent acetyl-/propionyl-coenzyme A carboxylase epsilon subunit): enables, IDA PMID:16354663
- accD4 (Biotin-dependent long chain acyl-coenzyme A carboxylase beta4 subunit): enables, IDA PMID:16354663
- accD5 (Biotin-dependent acetyl-/propionyl-coenzyme A carboxylase beta5 subunit): enables, IDA PMID:16354663
- accD6 (Biotin-dependent acetyl-/propionyl-coenzyme A carboxylase beta6 subunit): enables, IDA PMID:25092705; enables, IDA PMID:17114269
- accA3 (Biotin-dependent acyl-coenzyme A carboxylase alpha3 subunit): enables, IDA PMID:16354663; enables, IDA PMID:17114269

acetylesterase activity (molecular function, GO:0008126)
- lipU (Esterase LipU): enables, EXP PMID:28164792; enables, EXP PMID:28327423
- TB22.2 (Esterase Rv3036c): enables, EXP PMID:25224799
- lipL (Esterase/beta-lactamase LipL): enables, EXP PMID:26672466; enables, EXP PMID:26398213
- lipI (Esterase LipI): enables, EXP PMID:27154903
- Rv1075c (GDSL-like esterase Rv1075c): enables, EXP PMID:31001637
- Rv0045c (Esterase Rv0045c): enables, EXP PMID:20957207
- nlhH (Carboxylesterase NlhH): enables, EXP PMID:15373841
- tesA (Thioesterase TesA): enables, EXP PMID:30292819
- Rv1288 (Esterase Rv1288): enables, EXP PMID:30560095
- PE11 (Esterase PE11): enables, EXP PMID:26902658
- lipN (Carboxylic ester hydrolase LipN): enables, EXP PMID:26212120
- lipY (Triacylglycerol lipase): enables, EXP PMID:26398213
- lipC (Esterase LipC): enables, EXP PMID:22038913

acetylglucosaminyltransferase activity (molecular function, GO:0008375)
- mshA (D-inositol 3-phosphate glycosyltransferase): enables, IDA PMID:16940050; enables, TAS

acetyltransferase activity (molecular function, GO:0016407)
- Rv0998 (Acetyltransferase Pat): enables, IDA PMID:20507997

acid phosphatase activity (molecular function, GO:0003993)
- gpm2 (Acid phosphatase): enables, IDA PMID:16672613
- sapM (Phosphatidylinositol-3-phosphatase): enables, IDA PMID:11073936

acid-amino acid ligase activity (molecular function, GO:0016881)
- pafA: enables, IDA PMID:19448618

acid-thiol ligase activity (molecular function, GO:0016878)
- fadD29 (4-hydroxyphenylalkanoate adenylyltransferase): enables, IDA PMID:20553505
- mbtA (Salicyl-AMP ligase / salicyl-S-ArCP synthetase): enables, IDA PMID:9831524
- fadD26 (Long-chain-fatty-acid--AMP ligase FadD26): enables, IDA PMID:20553505
- fadD22 (p-hydroxybenzoic acid--AMP ligase FadD22): enables, IDA PMID:20553505

aconitate hydratase activity (molecular function, GO:0003994)
- prpD: enables, ISS
- acn: enables, IDA PMID:17384188

actin binding (molecular function, GO:0003779)
- mce1A (Mce-family protein Mce1A): enables, IMP PMID:12438361

acyl binding (molecular function, GO:0000035)
- acpM (Meromycolate extension acyl carrier protein): enables, IDA PMID:11420175

acyl carrier activity (molecular function, GO:0000036)
- mbtB (Phenyloxazoline synthase MbtB): enables, IDA PMID:9831524
- acpM: enables, IDA PMID:11373295; enables, IPI PMID:11420175
- mbtL (Acyl carrier protein MbtL): enables, IDA PMID:16461464; enables, IDA PMID:16487939
- ppsA: enables, IDA PMID:15749014

acyl-CoA 6-desaturase activity (molecular function, GO:0016213)
- desA3 (NADPH-dependent stearoyl-CoA 9-desaturase): enables, IDA PMID:17087501

acyl-CoA dehydrogenase activity (molecular function, GO:0003995)
- fadE12 (Acyl-CoA dehydrogenase FadE12): enables, IDA PMID:9535763

acyltransferase activity (molecular function, GO:0016746)
- Rv0998: enables, IDA PMID:21627103
- patA (Phosphatidylinositol mannoside acyltransferase): enables, IGI with UniProtKB:A0QWG5 PMID:12851411

acyltransferase activity, transferring groups other than amino-acyl groups (molecular function, GO:0016747)
- papA1 (2'-acyl-2-O-sulfo-trehalose (hydroxy)phthioceranyltransferase PapA1): enables, IDA PMID:17592143
- fbpB (Diacylglycerol acyltransferase/mycolyltransferase Ag85B): enables, IDA PMID:9162010
- papA5 (Phthiocerol/phthiodiolone dimycocerosyl transferase): enables, IDA PMID:15749014; enables, IDA PMID:15070765
- papA2 (Trehalose-2-sulfate acyltransferase PapA2): enables, IDA PMID:17592143
- mbtK (Lysine N-acyltransferase MbtK): enables, IDA PMID:18539130; enables, IDA PMID:16461464
- fbpA (Diacylglycerol acyltransferase/mycolyltransferase Ag85A): enables, IDA PMID:9162010
- fbpC (Diacylglycerol acyltransferase/mycolyltransferase Ag85C): enables, IDA PMID:9162010; enables, IDA PMID:19052863

adenosine deaminase activity (molecular function, GO:0004000)
- pgeF: enables, ISS

adenosine kinase activity (molecular function, GO:0004001)
- adoK: enables, IDA PMID:14594827; enables, IDA PMID:16511094; NOT enables, IDA PMID:19505464

adenosylhomocysteinase activity (molecular function, GO:0004013)
- ahcY: enables, IDA PMID:18815415

adenosylhomocysteine nucleosidase activity (molecular function, GO:0008782)
- mtnN (5'-methylthioadenosine/S-adenosylhomocysteine nucleosidase): enables, ISS

adenylate cyclase activity (molecular function, GO:0004016)
- Rv1318c (Uncharacterized protein Rv1318c): enables, IDA PMID:15182360
- cya (Adenylate cyclase): enables, IDA PMID:11431477; enables, IDA PMID:11447108; enables, EXP PMID:16403515
- lipJ (Bifunctional lipase/adenylate cyclase LipJ): enables, IDA PMID:15678099
- Rv1647 (Guanylate cyclase domain-containing protein): enables, IDA PMID:15500449
- Rv1264 (pH-sensitive adenylate cyclase Rv1264): enables, IDA PMID:11431477; enables, IDA PMID:11839758; enables, IDA PMID:15890882
- Rv1319c (Uncharacterized protein Rv1319c): enables, IDA PMID:15182360
- Rv0386 (Probable transcriptional regulatory protein (Probably LuxR/UhpA-family)): enables, IDA PMID:15955067; enables, IDA PMID:19516256
- Rv2212 (Uncharacterized protein Rv2212): enables, IDA PMID:16925585
- Rv1320c (Uncharacterized protein Rv1320c): enables, IDA PMID:15182360; NOT enables, IDA PMID:11431477

adenylate cyclase inhibitor activity (molecular function, GO:0010855)
- Rv1264: enables, IMP PMID:11839758

adenylyl-sulfate reductase (thioredoxin) activity (molecular function, GO:0043866)
- cysH: enables, IDA PMID:16008502; enables, IMP PMID:12072441; enables, EXP PMID:23711725

adenylylsulfate kinase activity (molecular function, GO:0004020)
- cysNC (Bifunctional enzyme CysN/CysC): enables, IMP PMID:12072441

adenylyltransferase activity (molecular function, GO:0070566)
- fadD29: enables, IDA PMID:15042094; enables, IMP PMID:15042094
- fadD28 (Long-chain-fatty-acid--AMP ligase FadD28): enables, IDA PMID:15042094; enables, IMP PMID:15042094; enables, TAS
- fadD32 (Long-chain-fatty-acid--AMP ligase FadD32): enables, IDA PMID:15042094
- fadD30 (Probable long-chain-fatty-acid--AMP ligase FadD30): enables, IDA PMID:15042094
- fadD26: enables, IDA PMID:15749014; enables, IDA PMID:15042094; enables, TAS
- glnD: enables, IMP PMID:23352854

alanine racemase activity (molecular function, GO:0008784)
- alr (Alanine racemase): enables, IDA PMID:11267762

alkaline phosphatase activity (molecular function, GO:0004035)
- Rv1364c (Multidomain regulatory protein Rv1364c): enables, IDA PMID:19016841

alkenylglycerophosphocholine hydrolase activity (molecular function, GO:0047408)
- Rv1401 (Lysoplasmalogenase): enables, EXP PMID:35314194

all-trans-nonaprenyl-diphosphate synthase (geranyl-diphosphate specific) activity (molecular function, GO:0052923)
- uppS: enables, IDA PMID:15516568

all-trans-nonaprenyl-diphosphate synthase (geranylgeranyl-diphosphate specific) activity (molecular function, GO:0052924)
- grcC1: enables, EXP PMID:32495977

alpha,alpha-trehalose-phosphate synthase (GDP-forming) activity (molecular function, GO:0047260)
- otsA (Trehalose-6-phosphate synthase): enables, IDA PMID:12473104

alpha,alpha-trehalose-phosphate synthase (UDP-forming) activity (molecular function, GO:0003825)
- otsA: enables, IDA PMID:10658666; enables, EXP PMID:12473104

alpha-1,2-mannosyltransferase activity (molecular function, GO:0000026)
- Rv2181 (Polyprenol-phosphate-mannose-dependent alpha-(1-2)-phosphatidylinositol mannoside mannosyltransferase): enables, IMP PMID:16945913; enables, IMP PMID:19004785

alpha-amylase activity (molecular function, GO:0004556)
- treS (Trehalose synthase/amylase TreS): enables, EXP PMID:18505459; enables, ISS

alpha-mannosidase activity (molecular function, GO:0004559)
- Rv0648 (Glycoside hydrolase family 38 central domain-containing protein): enables, IDA PMID:11162181

alpha-methylacyl-CoA racemase activity (molecular function, GO:0008111)
- mcr (Alpha-methylacyl-CoA racemase): enables, IDA PMID:15632186

alpha-ribazole phosphatase activity (molecular function, GO:0043755)
- Rv2228c: enables, IDA PMID:20363939

amine-lyase activity (molecular function, GO:0016843)
- pdxT (Pyridoxal 5'-phosphate synthase subunit PdxT): enables, IDA PMID:20815826
- pdxS (Pyridoxal 5'-phosphate synthase subunit PdxS): enables, IDA PMID:20815826

amino acid binding (molecular function, GO:0016597)
- pheA (Prephenate dehydratase): enables, IDA PMID:15753077
- serB2: enables, IDA PMID:25521849

aminoacyltransferase activity (molecular function, GO:0016755)
- Rv2275 (Cyclo(L-tyrosyl-L-tyrosyl) synthase): enables, IDA PMID:19430487

aminoglycoside 2'-N-acetyltransferase activity (molecular function, GO:0047921)
- aac (Aminoglycoside 2'-N-acetyltransferase): enables, IDA PMID:11590162

aminoglycoside N-acetyltransferase activity (molecular function, GO:0034069)
- aac: enables, IDA PMID:11590162
- mbtK: NOT enables, IDA PMID:12715873; NOT enables, IDA PMID:15695811
- eis: enables, IDA PMID:19906990

aminoglycoside phosphotransferase activity (molecular function, GO:0034071)
- Rv3225c (Bifunctional AAC/APH): enables, IDA PMID:12715873
- Rv3817 (Aminoglycoside phosphotransferase domain-containing protein): NOT enables, IDA PMID:12715873

aminopeptidase activity (molecular function, GO:0004177)
- lpqL (Probable lipoprotein aminopeptidase LpqL): enables, ISS

androstan-3-alpha,17-beta-diol dehydrogenase (NAD+) activity (molecular function, GO:0047044)
- fabG3 (3-alpha-(or 20-beta)-hydroxysteroid dehydrogenase): enables, IDA PMID:12524453

androsterone dehydrogenase [NAD(P)+] activity (molecular function, GO:0047023)
- fabG3: enables, EXP PMID:12524453

anion binding (molecular function, GO:0043168)
- pdtaR (Transcriptional regulatory protein PdtaR): enables, IDA PMID:15341725

anthranilate synthase activity (molecular function, GO:0004049)
- trpE (Anthranilate synthase component 1): enables, IDA PMID:18952181

anti-sigma factor antagonist activity (molecular function, GO:0043856)
- rseA (Anti-sigma-E factor RseA): enables, IDA PMID:20025669
- rsfA (Anti-sigma-F factor antagonist RsfA): enables, IDA PMID:19130906; enables, IPI PMID:12354223
- rsfB (Anti-sigma-F factor antagonist RsfB): enables, IPI PMID:12354223

antisigma factor binding (molecular function, GO:0045152)
- Rv1904 (Anti-sigma factor antagonist): enables, IDA PMID:16263329

arabinosyltransferase activity (molecular function, GO:0052636)
- embC (Probable arabinosyltransferase C): enables, IMP PMID:18424526
- embA (Probable arabinosyltransferase A): enables, IDA PMID:18174142
- Rv3806c (Decaprenyl-phosphate phosphoribosyltransferase): enables, IDA PMID:15878857

aromatic-amino-acid:2-oxoglutarate transaminase activity (molecular function, GO:0008793)
- pat: enables, EXP PMID:26738801

arylamine N-acetyltransferase activity (molecular function, GO:0004060)
- nat (Arylamine N-acetyltransferase): enables, IDA PMID:9973365; enables, IDA PMID:18795795; enables, EXP PMID:19014350

arylsulfatase activity (molecular function, GO:0004065)
- rnz (Ribonuclease Z): NOT enables, IDA PMID:18390551
- atsG (Sulfatase N-terminal domain-containing protein): enables, IDA PMID:19734172
- Rv3762c (Linear primary-alkylsulfatase): NOT enables, IDA PMID:18390551
- Rv3406 (Alpha-ketoglutarate-dependent sulfate ester dioxygenase): NOT enables, IDA PMID:18390551

asparaginase activity (molecular function, GO:0004067)
- ansA (L-asparaginase): enables, EXP PMID:33412160; enables, EXP PMID:24586151

aspartate 1-decarboxylase activity (molecular function, GO:0004068)
- panD (Aspartate 1-decarboxylase): enables, IDA PMID:12182836

aspartate kinase activity (molecular function, GO:0004072)
- ask (Aspartokinase): enables, IDA PMID:7910936

aspartate-semialdehyde dehydrogenase (NADP+) activity (molecular function, GO:0004073)
- asd (Aspartate-semialdehyde dehydrogenase): enables, IDA PMID:7910936; enables, IDA PMID:15752328; enables, IDA PMID:18323599

bacterial-type RNA polymerase holo enzyme binding (molecular function, GO:0001108)
- rbpA (RNA polymerase-binding protein RbpA): enables, IDA PMID:22570422

beta-N-acetylhexosaminidase activity (molecular function, GO:0004563)
- lpqI (Beta-hexosaminidase LpqI): enables, EXP PMID:31201321

beta-amylase activity (molecular function, GO:0016161)
- treS: enables, IDA PMID:18505459

beta-galactosidase activity (molecular function, GO:0004565)
- Rv1717 (Beta-D-galactosidase Rv1717): enables, EXP PMID:33584576

beta-ketoacyl-acyl-carrier-protein synthase III activity (molecular function, GO:0033818)
- fabH: enables, IDA PMID:10840036; enables, IDA PMID:18220983; enables, IDA PMID:18437316

beta-ketodecanoyl-[acyl-carrier-protein] synthase activity (molecular function, GO:0061990)
- fabH: enables, EXP PMID:16040614; enables, EXP PMID:10840036; enables, EXP PMID:11278743

beta-lactamase activity (molecular function, GO:0008800)
- blaC (Beta-lactamase): enables, IDA PMID:18217931; enables, IDA PMID:9624479; enables, IDA PMID:16870770
- lipL: enables, EXP PMID:26672466
- Rv0406c (Metallo-beta-lactamase domain-containing protein): enables, IDA PMID:18217931

beta-phosphoglucomutase activity (molecular function, GO:0008801)
- Rv3400 (Beta-phosphoglucomutase): enables, EXP PMID:38501428

biotin binding (molecular function, GO:0009374)
- birA (Biotin--[acetyl-CoA-carboxylase] ligase): enables, IDA PMID:24363833

biotin carboxylase activity (molecular function, GO:0004075)
- accA3: enables, EXP PMID:16385038; enables, EXP PMID:16354663; enables, EXP PMID:17114269

biotin synthase activity (molecular function, GO:0004076)
- bioB (Biotin synthase): enables, EXP PMID:27156617; enables, EXP PMID:38755122

biotin--[biotin carboxyl-carrier protein] ligase activity (molecular function, GO:0004077)
- birA: enables, EXP PMID:18509457; enables, EXP PMID:24723382

bis(5'-nucleosyl)-tetraphosphatase (asymmetrical) activity (molecular function, GO:0004081)
- glyQS (Glycine--tRNA ligase): enables, IDA PMID:19710017

bis(5'-nucleosyl)-tetraphosphatase activity (molecular function, GO:0008796)
- Rv2613c: enables, IDA PMID:19778616

branched-chain-amino-acid:2-oxoglutarate transaminase activity (molecular function, GO:0004084)
- ilvE (Branched-chain-amino-acid aminotransferase): enables, IDA PMID:15471546; enables, IDA PMID:20445230

cAMP binding (molecular function, GO:0030552)
- Rv0998: enables, IDA PMID:20507997
- crp: enables, IDA PMID:16267303; enables, IDA PMID:17702648

cadmium ion binding (molecular function, GO:0046870)
- cmtR: enables, IDA PMID:12939267; enables, IDA PMID:15966722
- ideR: enables, IDA PMID:7591059

cadmium ion sensor activity (molecular function, GO:0097063)
- cmtR: enables, IDA PMID:19456862

calcium ion binding (molecular function, GO:0005509)
- tcrY (Probable sensor histidine kinase TcrY): enables, IDA PMID:19962420
- prrA (Transcriptional regulatory protein PrrA): enables, IDA PMID:16434396
- dosT: enables, IDA PMID:15135056
- treS: enables, ISS
- trcS (Sensor histidine kinase TrcS): enables, IDA PMID:10089160
- Rv1211 (Conserved protein): enables, IDA PMID:19639701

carbon monoxide binding (molecular function, GO:0070025)
- devS: enables, IDA PMID:17371046; enables, IDA PMID:17609369; enables, IDA PMID:17600145
- dosT: enables, IDA PMID:17609369; enables, IDA PMID:17600145
- cyp121 (Mycocyclosin synthase): enables, IDA PMID:12237220

carbonate dehydratase activity (molecular function, GO:0004089)
- mtcA1 (Beta-carbonic anhydrase 1): enables, IDA PMID:19317447; enables, IDA PMID:19438226
- Rv3273 (carbonic anhydrase): enables, IDA PMID:19338333; enables, IDA PMID:19438226
- mtcA2 (Carbonic anhydrase 2): enables, IDA PMID:15753099; enables, IDA PMID:16321983

carboxylesterase activity (molecular function, GO:0106435)
- hip1 (Serine protease Hip1): enables, IDA PMID:17428787
- cut6 (Carboxylesterase/lipase Culp6): enables, IDA PMID:20656688
- lipV (Lipase LipV): enables, EXP PMID:24234750
- cut7 (Carboxylesterase Culp1): enables, IDA PMID:20103719
- lipF: enables, EXP PMID:15939293
- Rv0045c: enables, EXP PMID:20957207; enables, EXP PMID:25354081
- nlhH: enables, EXP PMID:15373841
- lipN: enables, EXP PMID:26212120

cardiolipin binding (molecular function, GO:1901612)
- mmpL3 (Trehalose monomycolate exporter MmpL3): enables, ISS

cardiolipin synthase (CMP-forming) activity (molecular function, GO:0043337)
- pgsA2: enables, NAS PMID:10889206

carotenoid dioxygenase activity (molecular function, GO:0010436)
- Rv0654 (Carotenoid cleavage oxygenase): enables, IDA PMID:20929460

catalase activity (molecular function, GO:0004096)
- katG: enables, IDA PMID:9006925; enables, IDA PMID:9395452; enables, IDA PMID:11795785

catechol O-methyltransferase activity (molecular function, GO:0016206)
- Rv0187 (Catechol O-methyltransferase): enables, EXP PMID:31147608

cellulase activity (molecular function, GO:0008810)
- celA1 (Glucanase): enables, IDA PMID:15824123

cellulose binding (molecular function, GO:0030248)
- CBD2 (Cellulose/chitin binding protein Rv1987): enables, IDA PMID:20826214

channel activity (molecular function, GO:0015267)
- PPE51: enables, IMP PMID:32138343; enables, IMP PMID:35136132

cholate-CoA ligase activity (molecular function, GO:0047747)
- fadD17 (Medium/long-chain-fatty-acid--CoA ligase FadD17): enables, EXP PMID:24244004

cholest-4-en-3-one 26-monooxygenase activity (molecular function, GO:0036199)
- cyp142 (Steroid C26-monooxygenase): enables, IDA PMID:20843794
- cyp125 (Steroid C26-monooxygenase): enables, IDA PMID:20545858; enables, EXP PMID:20843794
- cyp124: enables, IDA PMID:20843794
- Rv2216 (Epimerase family protein Rv2216): enables, IDA PMID:20843794

cholesterol 26-hydroxylase activity (molecular function, GO:0031073)
- cyp142: enables, IDA PMID:20843794
- cyp124: enables, IDA PMID:20843794
- Rv2216: enables, IDA PMID:20843794

cholesterol oxidase activity (molecular function, GO:0016995)
- choD (Cholesterol oxidase): enables, IDA PMID:17651430

cholesterol-5,6-oxide hydrolase activity (molecular function, GO:0033963)
- ephG (Epoxide hydrolase EphG): enables, IDA PMID:16051262

chorismate lyase activity (molecular function, GO:0008813)
- Rv2949c (Chorismate pyruvate-lyase): enables, IDA PMID:16210318

chorismate mutase activity (molecular function, GO:0004106)
- Rv0948c (Intracellular chorismate mutase): enables, IDA PMID:15737998; enables, IDA PMID:17965159; enables, IDA PMID:18727669
- pheA: NOT enables, IDA PMID:15753077
- Rv1885c (Secreted chorismate mutase): enables, IDA PMID:15654875; enables, IDA PMID:15737998; enables, IDA PMID:17146044
- mbtI (Salicylate synthase): enables, IDA PMID:17240979

chorismate synthase activity (molecular function, GO:0004107)
- aroC: enables, IDA PMID:18445278

chromatin binding (molecular function, GO:0003682)
- Rv3423.1 (Histone acetyltransferase): enables, IDA PMID:26476134

cis-trans isomerase activity (molecular function, GO:0016859)
- mmaA1 (Mycolic acid methyltransferase MmaA1): enables, IDA PMID:9092547

citrate synthase activity (molecular function, GO:0036440)
- prpC: enables, ISS
